Gene list: MP:0000737 abnormal myotome development
Species: Mus musculus
Database: Enrichr library MGI Mammalian Phenotype 2017
Set type: genes associated with a phenotype

Genes (11):
- Myf5 (myogenic factor 5)
- Rtel1 (regulator of telomere elongation helicase 1)
- Msgn1 (mesogenin 1)
- Pax1 (paired box 1)
- Rbl2 (RB transcriptional corepressor like 2)
- Wdr19 (WD repeat domain 19)
- Pax3 (paired box 3)
- Dmrt2 (doublesex and mab-3 related transcription factor 2)
- Prdm1 (PR domain containing 1, with ZNF domain)
- Mecom (MDS1 and EVI1 complex locus)
- Myf6 (myogenic factor 6)
